abnormal behavior
Mus musculus, Mouse Genome Informatics, Mammalian Phenotype annotations of single-gene genotypes

any anomaly in the actions, reactions, or performance of an organism in response to external or internal stimuli compared to controls

Identifier: MP:0004924
Synonyms: abnormal behaviour
Parent terms: is a behavior/neurological phenotype
Child terms with annotated genes: abnormal grooming behavior (143); abnormal vocalization (237); seizures (379); abnormal motor capabilities/coordination/movement (4389); abnormal sensory capabilities/reflexes/nociception (1564); abnormal consumption behavior (675); abnormal social/conspecific interaction behavior (450); abnormal emotion/affect behavior (1560); catalepsy (7); fatigue (77); abnormal behavioral response to xenobiotic (311); abnormal impulsive behavior control (14); abnormal behavioral response to light (8); abnormal cognition (1223); abnormal alertness (104); abnormal nocifensive behavior (1); abnormal rhythmic behavior (243); behavioral developmental delay (7)
Further genes annotated only to more specific terms: 5331

Genes whose perturbation gives this phenotype (406):
- 1700010I14Rik (RIKEN cDNA 1700010I14 gene): 1700010I14Rik<tm2b(KOMP)Wtsi>/1700010I14Rik<tm2b(KOMP)Wtsi>
- Acacb: Acacb<tm1.2Lowl>/Acacb<tm1.2Lowl> PMID:20368432
- Acp2: Acp2<tm1a(EUCOMM)Wtsi>/Acp2<tm1a(EUCOMM)Wtsi>
- Acvr2a: Acvr2a<tm1.1(KOMP)Vlcg>/Acvr2a<+>
- Adprm: Adprm<tm1b(EUCOMM)Hmgu>/Adprm<tm1b(EUCOMM)Hmgu>
- Adrm1 (adhesion regulating molecule 1 26S proteasome ubiquitin receptor): Adrm1<Gt(OST128063)Lex>/Adrm1<Gt(OST128063)Lex> PMID:21048919
- Ago1: Ago1<tm1a(KOMP)Wtsi>/Ago1<tm1a(KOMP)Wtsi>
- Ajap1 (adherens junction associated protein 1): Ajap1<tm1b(EUCOMM)Hmgu>/Ajap1<tm1b(EUCOMM)Hmgu>
- Aldh3a2: Aldh3a2<tm1a(EUCOMM)Wtsi>/Aldh3a2<tm1a(EUCOMM)Wtsi>
- Alk: Alk<tm2.1Ics>/Alk<+> PMID:24811761; Alk<tm2.1Ics>/Alk<tm2.1Ics> PMID:24811761
- Ampd3: Ampd3<tm2a(KOMP)Wtsi>/Ampd3<tm2a(KOMP)Wtsi>
- Ankfn1: Ankfn1<nmf9>/Ankfn1<nmf9> PMID:26131556
- Ano2: Ano2<em1(IMPC)Ccpcz>/Ano2<em1(IMPC)Ccpcz>
- Antkmt: Antkmt<tm1.1(KOMP)Vlcg>/Antkmt<tm1.1(KOMP)Vlcg>
- Ap3s2: Ap3s2<tm1b(EUCOMM)Hmgu>/Ap3s2<tm1b(EUCOMM)Hmgu>
- Ap4e1: Ap4e1<tm1b(KOMP)Wtsi>/Ap4e1<tm1b(KOMP)Wtsi>; Ap4e1<tm1a(KOMP)Wtsi>/Ap4e1<tm1a(KOMP)Wtsi>
- Apba1 (amyloid beta precursor protein binding family A member 1): Apba1<tm1Amor>/Apba1<tm1Amor> PMID:12103443
- Arcn1 (archain 1): Arcn1<nur17>/Arcn1<nur17> PMID:12955145
- Arvcf: Arvcf<tm1a(EUCOMM)Wtsi>/Arvcf<tm1a(EUCOMM)Wtsi>
- Asns: Asns<tm1a(EUCOMM)Wtsi>/Asns<tm1a(EUCOMM)Wtsi>
- Aste1: Aste1<tm1a(KOMP)Wtsi>/Aste1<tm1a(KOMP)Wtsi>
- Atcay: Atcay<swd>/Atcay<swd> PMID:14556008
- Atp1a3: Atp1a3<Myk>/Atp1a3<+> PMID:22025725; Atp1a3<tm1Ute>/Atp1a3<+> PMID:25523819; Atp1a3<tm1.1Tmklh>/Atp1a3<+> PMID:27549929
- Atp6v0b: Atp6v0b<em1(IMPC)J>/Atp6v0b<+>
- Bckdk: Bckdk<Gt(OST79912)Lex>/Bckdk<Gt(OST79912)Lex> PMID:27912058
- Bhlhe22: Bhlhe22<tm1Meg>/Bhlhe22<tm1Meg> PMID:20346763
- Bltp1: Bltp1<tm1b(EUCOMM)Hmgu>/Bltp1<+>
- Bpifa2: Bpifa2<em1(IMPC)Mbp>/Bpifa2<em1(IMPC)Mbp>
- Brd7: Brd7<tm2a(EUCOMM)Wtsi>/Brd7<+>
- Brd8: Brd8<tm1a(EUCOMM)Wtsi>/Brd8<+>
- Brinp3: Brinp3<em1(IMPC)Ccpcz>/Brinp3<em1(IMPC)Ccpcz>
- Btd: Btd<tm1Bwol>/Btd<tm1Bwol> PMID:21051254
- Cacna1b: Cacna1b<tm1b(KOMP)Wtsi>/Cacna1b<tm1b(KOMP)Wtsi>
- Cacnb4 (calcium channel, voltage-dependent, beta 4 subunit): Cacnb4<lh>/Cacnb4<lh>
- Cacng8: Cacng8<tm1Ran>/Cacng8<tm1Ran> PMID:34099816; Cacng8<tm1Ran>/Cacng8<+> PMID:34099816
- Cadm1: Cadm1<tm1a(EUCOMM)Wtsi>/Cadm1<tm1a(EUCOMM)Wtsi>
- Camk2b: Camk2b<tm1b(EUCOMM)Hmgu>/Camk2b<+>
- Camk4: Camk4<tm1Tsmi>/Camk4<tm1Tsmi> PMID:20209163
- Camkmt: Camkmt<tm1Rpav>/Camkmt<tm1Rpav> PMID:26247364
- Cbr3: Cbr3<em1(IMPC)Ics>/Cbr3<em1(IMPC)Ics>
- Cc2d1b: Cc2d1b<tm1a(KOMP)Wtsi>/Cc2d1b<tm1a(KOMP)Wtsi>
- Cckbr: Cckbr<tm1Tom>/Cckbr<tm1Tom> PMID:15325774; Cckbr<tm1Tom>/Cckbr<tm1Tom> PMID:11682252
- Ccr8: Ccr8<em1(IMPC)Mbp>/Ccr8<em1(IMPC)Mbp>
- Cdh11: Cdh11<em1(IMPC)Mbp>/Cdh11<em1(IMPC)Mbp>
- Cdip1 (cell death inducing Trp53 target 1): Cdip1<tm1.1(KOMP)Vlcg>/Cdip1<+>
- Cdkl5: Cdkl5<tm1.3Cogr>/? PMID:24838000
- Cep85l: Cep85l<em1(IMPC)Mbp>/Cep85l<em1(IMPC)Mbp>
- Cep95 (centrosomal protein 95): Cep95<em1(IMPC)J>/Cep95<em1(IMPC)J>
- Cfh: Cfh<tm1.1Song>/Cfh<tm1.1Song> PMID:28057640
- Cgas: Cgas<tm1a(EUCOMM)Hmgu>/Cgas<tm1a(EUCOMM)Hmgu>
- Chd7: Chd7<tm2a(EUCOMM)Wtsi>/Chd7<+>
- Chrnb2: Chrnb2<tm1Jpc>/Chrnb2<tm1Jpc> PMID:12876201; Chrnb2<tm1.1Cont>/Chrnb2<tm1.1Cont> PMID:20603624
- Chst10: Chst10<em1(IMPC)Hmgu>/Chst10<em1(IMPC)Hmgu>
- Chst8: Chst8<tm1b(KOMP)Mbp>/Chst8<tm1b(KOMP)Mbp>
- cir: cir/cir PMID:17219777
- Cisd2: Cisd2<tm1a(EUCOMM)Wtsi>/Cisd2<tm1a(EUCOMM)Wtsi>
- Clcn1: Clcn1<em1(IMPC)Mbp>/Clcn1<em1(IMPC)Mbp>
- Clmp: Clmp<tm1Lex>/Clmp<tm1Lex>
- Clock (clock circadian regulator): Clock<m1Jt>/Clock<+> PMID:12882315; Clock<m1Jt>/Clock<m1Jt> PMID:12882315
- Cnot3: Cnot3<em1(IMPC)Rbrc>/Cnot3<+>
- Cnot7: Cnot7<em1(IMPC)Rbrc>/Cnot7<em1(IMPC)Rbrc>
- Cnp: Cnp<tm1b(EUCOMM)Wtsi>/Cnp<tm1b(EUCOMM)Wtsi>
- Cnr1: Cnr1<tm1.1(KOMP)Vlcg>/Cnr1<+>
- Comt: Comt<tm1b(EUCOMM)Wtsi>/Comt<tm1b(EUCOMM)Wtsi>
- Cops4: Cops4<tm1a(EUCOMM)Hmgu>/Cops4<+>
- Cops7a: Cops7a<tm1b(KOMP)Mbp>/Cops7a<tm1b(KOMP)Mbp>
- Cpap: Cpap<tm1a(EUCOMM)Wtsi>/Cpap<tm1a(EUCOMM)Wtsi>
- Cpe: Cpe<tm1b(EUCOMM)Hmgu>/Cpe<tm1b(EUCOMM)Hmgu>
- cri: cri/cri PMID:5031475
- Csf2rb: Csf2rb<tm2b(EUCOMM)Hmgu>/Csf2rb<+>
- Csnk2a2: Csnk2a2<em1(IMPC)Mbp>/Csnk2a2<em1(IMPC)Mbp>
- Cwc27: Cwc27<tm1Lex>/Cwc27<tm1Lex>
- Cyb561: Cyb561<tm1a(EUCOMM)Wtsi>/Cyb561<tm1a(EUCOMM)Wtsi>
- Cystm1: Cystm1<tm1b(EUCOMM)Hmgu>/Cystm1<tm1b(EUCOMM)Hmgu>
- D5Ertd579e: D5Ertd579e<em1(IMPC)J>/D5Ertd579e<em1(IMPC)J>
- Dagla: Dagla<tm1a(EUCOMM)Wtsi>/Dagla<tm1a(EUCOMM)Wtsi>
- Dapl1: Dapl1<em1(IMPC)Kmpc>/Dapl1<em1(IMPC)Kmpc>
- Dcaf10: Dcaf10<tm1.1(KOMP)Vlcg>/Dcaf10<tm1.1(KOMP)Vlcg>
- Dctn5: Dctn5<tm2a(KOMP)Wtsi>/Dctn5<+>
- Dcx: Dcx<tm1Caw>/Y PMID:12196578
- Defb1: Defb1<em1(IMPC)Mbp>/Defb1<em1(IMPC)Mbp>
- Dgkq: Dgkq<tm1b(KOMP)Wtsi>/Dgkq<tm1b(KOMP)Wtsi>
- Dhcr24: Dhcr24<tm1a(EUCOMM)Wtsi>/Dhcr24<+>
- Dhdds (dehydrodolichyl diphosphate synthase): Dhdds<tm1b(KOMP)Wtsi>/Dhdds<+>
- Dhx40: Dhx40<tm1(NCOM)Cmhd>/Dhx40<tm1(NCOM)Cmhd>
- Dlec1: Dlec1<tm1a(EUCOMM)Wtsi>/Dlec1<tm1a(EUCOMM)Wtsi>
- Dnajb3: Dnajb3<tm1.1(KOMP)Vlcg>/Dnajb3<tm1.1(KOMP)Vlcg>
- Dock10: Dock10<tm1a(EUCOMM)Hmgu>/Dock10<tm1a(EUCOMM)Hmgu>
- Dock4: Dock4<em1(IMPC)Hmgu>/Dock4<em1(IMPC)Hmgu>
- Dot1l: Dot1l<tm1a(KOMP)Wtsi>/Dot1l<+>
- Dpp9: Dpp9<tm1b(EUCOMM)Hmgu>/Dpp9<+>
- Drd1: Drd1<tm1(cre)Rpa>/Drd1<tm1(cre)Rpa> PMID:18615733
- Drd2 (dopamine receptor D2): Drd2<tm1Ebo>/Drd2<tm1Ebo> PMID:11864730; Drd2<tm1Ebo>/Drd2<+> PMID:11864730
- Dsc3: Dsc3<tm1b(EUCOMM)Wtsi>/Dsc3<+>
- Dscc1: Dscc1<tm1a(KOMP)Wtsi>/Dscc1<+>
- Dsg1c (desmoglein 1 gamma): Dsg1c<em1(IMPC)Mbp>/Dsg1c<em1(IMPC)Mbp>
- Ecpas: Ecpas<em1(IMPC)J>/Ecpas<em1(IMPC)J>
- Eef1a2 (eukaryotic translation elongation factor 1 alpha 2): Eef1a2<em#Abb>/Eef1a2<+> PMID:32160274; Eef1a2<em#Abb>/Eef1a2<em#Abb> PMID:32160274
- Efna5: Efna5<tm1b(EUCOMM)Wtsi>/Efna5<tm1b(EUCOMM)Wtsi>
- Efr3b: Efr3b<em1(IMPC)Mbp>/Efr3b<em1(IMPC)Mbp>
- Ehmt1: Ehmt1<tm1b(EUCOMM)Hmgu>/Ehmt1<+>
- Eif4a2: Eif4a2<em1(IMPC)J>/Eif4a2<em1(IMPC)J>
- Elfn1: Elfn1<tm1.1(KOMP)Vlcg>/Elfn1<tm1.1(KOMP)Vlcg>
- Elfn2: Elfn2<tm1.1(KOMP)Vlcg>/Elfn2<tm1.1(KOMP)Vlcg>
- Elmod1: Elmod1<tm1b(EUCOMM)Hmgu>/Elmod1<tm1b(EUCOMM)Hmgu>; Elmod1<tm1a(EUCOMM)Hmgu>/Elmod1<tm1a(EUCOMM)Hmgu>
- En2 (engrailed 2): En2<tm1Alj>/En2<+> PMID:8652061
- Epc1: Epc1<tm1a(EUCOMM)Wtsi>/Epc1<+>
- Epc2: Epc2<tm1b(EUCOMM)Wtsi>/Epc2<+>
- Epha3: Epha3<em1(IMPC)Mbp>/Epha3<em1(IMPC)Mbp>
- Eps15l1 (EGFR pathway substrate 15-like 1): Eps15l1<tm1.1Noff>/Eps15l1<tm1.1Noff> PMID:30692166
- Esr2: Esr2<tm1Unc>/Esr2<tm1Unc> PMID:19366879
- Exph5: Exph5<tm1b(EUCOMM)Wtsi>/Exph5<tm1b(EUCOMM)Wtsi>
- Fam135a: Fam135a<em1(IMPC)Tcp>/Fam135a<em1(IMPC)Tcp>
- Fam168a (family with sequence similarity 168, member A): Fam168a<em1(IMPC)J>/Fam168a<em1(IMPC)J>
- Fbxo25 (F-box protein 25): Fbxo25<em1(IMPC)Ccpcz>/Fbxo25<em1(IMPC)Ccpcz>
- Fbxo28: Fbxo28<em1(IMPC)Mhzh>/Fbxo28<+>
- Fcho1: Fcho1<em1(IMPC)Bay>/Fcho1<em1(IMPC)Bay>
- Fgd5: Fgd5<em1(IMPC)Mbp>/Fgd5<+>
- Fgf10: Fgf10<tm1b(EUCOMM)Wtsi>/Fgf10<+>
- Fgfr3: Fgfr3<tm3Cxd>/Fgfr3<tm3Cxd> PMID:10587515; Fgfr3<tm5Cxd>/Fgfr3<tm5Cxd> PMID:11181569
- Fmr1: Fmr1<tm2Cgr>/Y PMID:15876460
- fmt: fmt/fmt
- Fndc5: Fndc5<em21Gpt>/Fndc5<em21Gpt> PMID:27504012
- Fpr3: Fpr3<tm1b(EUCOMM)Hmgu>/Fpr3<tm1b(EUCOMM)Hmgu> PMID:31653840
- Fscn1: Fscn1<tm1.1(KOMP)Vlcg>/Fscn1<+>
- Ftl1: Ftl1<em1(IMPC)Rbrc>/Ftl1<em1(IMPC)Rbrc>
- Fubp1: Fubp1<em1(IMPC)Mbp>/Fubp1<+>
- Fuom: Fuom<tm1Ckp>/Fuom<tm1Ckp> PMID:20609214; Fuom<tm1Ckp>/Fuom<+> PMID:20609214
- Fzd1 (frizzled class receptor 1): Fzd1<em1(IMPC)Mbp>/Fzd1<em1(IMPC)Mbp>
- Gab1: Gab1<tm1Wbm>/Gab1<+> PMID:10995442
- Gabra2 (gamma-aminobutyric acid type A receptor subunit alpha 2): Gabra2<em1(IMPC)H>/Gabra2<em1(IMPC)H>
- Gabrb3: Gabrb3<tm1Geh>/Gabrb3<tm1Geh> PMID:17983671
- Gad2: Gad2<tm1b(EUCOMM)Wtsi>/Gad2<tm1b(EUCOMM)Wtsi>
- Gal3st1: Gal3st1<em1(IMPC)Rbrc>/Gal3st1<em1(IMPC)Rbrc>
- Gbx1: Gbx1<tm1b(KOMP)Wtsi>/Gbx1<tm1b(KOMP)Wtsi>
- Gde1: Gde1<tm1b(EUCOMM)Hmgu>/Gde1<+>; Gde1<tm1b(EUCOMM)Hmgu>/Gde1<tm1b(EUCOMM)Hmgu>
- Gipr: Gipr<em1(IMPC)Bay>/Gipr<em1(IMPC)Bay>
- Glra1: Glra1<cincinnati>/Glra1<cincinnati> PMID:17028313
- Gls: Gls<tm1Sray>/Gls<tm1Sray> PMID:16641247
- Gna11 (guanine nucleotide binding protein, alpha 11): Gna11<tm1a(EUCOMM)Wtsi>/Gna11<tm1a(EUCOMM)Wtsi>
- Gnao1: Gnao1<tm4.1Lbi>/Gnao1<tm4.1Lbi> PMID:20622165
- Gnb4: Gnb4<em1(IMPC)H>/Gnb4<em1(IMPC)H>
- Gpr101: Gpr101<tm1b(KOMP)Mbp>/Y
- Gpr156: Gpr156<tm1.1(KOMP)Vlcg>/Gpr156<tm1.1(KOMP)Vlcg>
- Gpr88: Gpr88<tm1.2Ics>/Gpr88<tm1.2Ics> PMID:26188600
- Gprc5b: Gprc5b<tm1Yhir>/Gprc5b<tm1Yhir> PMID:21840300
- Grik3: Grik3<em1(IMPC)Mbp>/Grik3<em1(IMPC)Mbp>
- Grp: Grp<em1(IMPC)H>/Grp<em1(IMPC)H>
- Gsg1l: Gsg1l<tm1.2Tern>/Gsg1l<tm1.2Tern> PMID:32697982
- Gtf2i: Gtf2i<tm1Vcam>/Gtf2i<+> PMID:20403157
- Gtf2ird1: Gtf2ird1<tm2Hrd>/Gtf2ird1<tm2Hrd> PMID:17239664
- Gzmb: Gzmb<em1(IMPC)Ccpcz>/Gzmb<em1(IMPC)Ccpcz>
- Herc2: Herc2<jdf2-3R>/Herc2<jdf2-3R>; Herc2<jdf2-1R>/Herc2<jdf2-1R>; Herc2<jdf2-2R>/Herc2<jdf2-2R>; 1 more
- Herc3: Herc3<tm1a(EUCOMM)Wtsi>/Herc3<tm1a(EUCOMM)Wtsi>
- Hirip3: Hirip3<tm1.1(KOMP)Mbp>/Hirip3<tm1.1(KOMP)Mbp>
- Hnrnpd: Hnrnpd<tm1b(KOMP)Wtsi>/Hnrnpd<+>
- Hoga1: Hoga1<em1(IMPC)Bay>/Hoga1<em1(IMPC)Bay>
- Hoxa2: Hoxa2<tm1.2Fmr>/Hoxa2<tm1.2Fmr> PMID:11857791; Hoxa2<tm2Fmr>/Hoxa2<tm2Fmr> PMID:11857792; Hoxa2<tm2.1Fmr>/Hoxa2<tm2.1Fmr> PMID:11857792
- hpc: hpc/hpc<+> PMID:6841964
- Hpdl (4-hydroxyphenylpyruvate dioxygenase-like): Hpdl<em1(IMPC)Mbp>/Hpdl<+>
- Hps5 (HPS5, biogenesis of lysosomal organelles complex 2 subunit 2): Hps5<em1(IMPC)J>/Hps5<em1(IMPC)J>
- Hrh1: Hrh1<tm1Wtn>/Hrh1<tm1Wtn> PMID:8917588
- Hspg2: Hspg2<tm1Soni>/Hspg2<tm1Soni> PMID:18647752; Hspg2<tm1.1Soni>/Hspg2<tm1.1Soni> PMID:18647752
- Htra2: Htra2<mnd2>/Htra2<mnd2> PMID:18288109
- Htt: Htt<tm2Detl>/Htt<tm2Detl> PMID:17715336; Htt<tm2Detl>/Htt<+> PMID:17715336; Htt<tm5Mem>/Htt<tm5Mem> PMID:15935052
- Ifng: Ifng<tm1Yiw>/Ifng<tm1Yiw> PMID:9765476
- Ift25: Ift25<tm1a(EUCOMM)Wtsi>/Ift25<+>
- Ikzf4: Ikzf4<em1(IMPC)Rbrc>/Ikzf4<em1(IMPC)Rbrc>
- Il1rl2: Il1rl2<em1(IMPC)Mbp>/Il1rl2<em1(IMPC)Mbp>
- Il6: Il6<tm1Poli>/Il6<tm1Poli> PMID:11006436
- Il9r: Il9r<em1(IMPC)Mbp>/Il9r<em1(IMPC)Mbp>
- Ism1: Ism1<em1(IMPC)Ccpcz>/Ism1<em1(IMPC)Ccpcz>
- Jak3: Jak3<em1(IMPC)Mbp>/Jak3<+>
- Jam3: Jam3<tm1Lex>/Jam3<tm1Lex> PMID:19533782
- Kalrn: Kalrn<tm2.1Npl>/Kalrn<tm2.1Npl> PMID:23116210
- Kat14 (lysine acetyltransferase 14): Kat14<tm1a(KOMP)Wtsi>/Kat14<tm1a(KOMP)Wtsi>
- Kbtbd7: Kbtbd7<tm1.1(KOMP)Vlcg>/Kbtbd7<tm1.1(KOMP)Vlcg>
- Kcna1: Kcna1<tm1Tem>/Kcna1<tm1Tem> PMID:9581771
- Kcne1 (potassium voltage-gated channel, Isk-related subfamily, member 1): Kcne1<tm1b(EUCOMM)Hmgu>/Kcne1<tm1b(EUCOMM)Hmgu>
- Kcnf1: Kcnf1<em1(IMPC)H>/Kcnf1<em1(IMPC)H>
- Kcnh1: Kcnh1<tm1.1Ruf>/Kcnh1<tm1.1Ruf> PMID:23424202
- Kcnj3: Kcnj3<tm1.1(KOMP)Vlcg>/Kcnj3<tm1.1(KOMP)Vlcg>
- Kcnt1: Kcnt1<em1(IMPC)Mbp>/Kcnt1<em1(IMPC)Mbp>
- Kdm3a: Kdm3a<em1(IMPC)Mbp>/Kdm3a<em1(IMPC)Mbp>
- Kdm4b: Kdm4b<tm1a(EUCOMM)Wtsi>/Kdm4b<+>
- Kdm5a (lysine demethylase 5A): Kdm5a<tm1.1Kael>/Kdm5a<tm1.1Kael> PMID:17320163
- Kdm8: Kdm8<tm1b(EUCOMM)Wtsi>/Kdm8<+>
- Kmt2a (lysine (K)-specific methyltransferase 2A): Kmt2a<tm1(AFF1)Ksy>/Kmt2a<+> PMID:16551973
- Kptn: Kptn<tm1a(EUCOMM)Wtsi>/Kptn<tm1a(EUCOMM)Wtsi>
- Krtap9-3: Krtap9-3<em1(IMPC)Bay>/Krtap9-3<+>
- Krtcap2: Krtcap2<em1(IMPC)J>/Krtcap2<em1(IMPC)J>
- Ky: Ky<em1(IMPC)J>/Ky<em1(IMPC)J>
- l4Jus31: l4Jus31/l4Jus31 PMID:19267930
- Lamtor4: Lamtor4<em1(IMPC)Ccpcz>/Lamtor4<+>
- Lemd3: Lemd3<em1(IMPC)Bay>/Lemd3<+>
- Lep: Lep<ob>/Lep<ob> PMID:16549076
- Lepr: Lepr<db>/Lepr<db> PMID:16549076
- Leprotl1: Leprotl1<tm1b(EUCOMM)Hmgu>/Leprotl1<tm1b(EUCOMM)Hmgu>
- Lgi4: Lgi4<tm1.1(KOMP)Vlcg>/Lgi4<+>
- Lmna (lamin A): Lmna<tm2.1Gbon>/Lmna<tm2.1Gbon> PMID:22090424
- Lmo1: Lmo1<tm1b(KOMP)Mbp>/Lmo1<tm1b(KOMP)Mbp>
- Lpar6: Lpar6<tm1.1(KOMP)Vlcg>/Lpar6<tm1.1(KOMP)Vlcg>
- Lrig1: Lrig1<tm1a(EUCOMM)Wtsi>/Lrig1<tm1a(EUCOMM)Wtsi>
- Lrrc7: Lrrc7<tm1.1Mabk>/Lrrc7<tm1.1Mabk> PMID:22072671
- Lrrn2: Lrrn2<tm1Lex>/Lrrn2<tm1Lex>
- Lrrtm1: Lrrtm1<em1(IMPC)Mbp>/Lrrtm1<em1(IMPC)Mbp>
- M6pr: M6pr<em1(IMPC)Mbp>/M6pr<em1(IMPC)Mbp>
- Maoa: Maoa<Tg(H2-K1-Ifnb1)8Seif>/Y PMID:7792602; Maoa<Tg(H2-K1-Ifnb1)8Seif>/? PMID:7792602
- Mbp: Mbp<shi-mld>/Mbp<shi-mld> PMID:599283
- Mecp2: Mecp2<tm1Hzo>/Mecp2<+> PMID:12160743; Mecp2<tm1.1Jae>/Y PMID:11242118; Mecp2<tm2Bird>/Y PMID:17289941; 15 more
- Mettl23: Mettl23<em1(IMPC)Hmgu>/Mettl23<em1(IMPC)Hmgu>
- Mettl5: Mettl5<em1(IMPC)Hmgu>/Mettl5<em1(IMPC)Hmgu>
- Mier1: Mier1<tm1a(EUCOMM)Wtsi>/Mier1<tm1a(EUCOMM)Wtsi>
- Miga2: Miga2<tm1a(KOMP)Wtsi>/Miga2<tm1a(KOMP)Wtsi>
- Milr1: Milr1<tm1b(EUCOMM)Hmgu>/Milr1<tm1b(EUCOMM)Hmgu>
- mneu: mneu/mneu
- mpc244H: mpc244H/mpc244H PMID:27534441
- Mplkip: Mplkip<tm1.1(KOMP)Vlcg>/Mplkip<tm1.1(KOMP)Vlcg>
- Mras (muscle and microspikes RAS): Mras<em1(IMPC)H>/Mras<em1(IMPC)H>
- Mta1: Mta1<tm1a(EUCOMM)Wtsi>/Mta1<tm1a(EUCOMM)Wtsi>
- Myl4: Myl4<tm1a(EUCOMM)Wtsi>/Myl4<tm1a(EUCOMM)Wtsi>
- Myo5a: Myo5a<tm1a(KOMP)Wtsi>/Myo5a<tm1a(KOMP)Wtsi>
- Myo6: Myo6<em1(IMPC)Tcp>/Myo6<em1(IMPC)Tcp>
- Myo7a (myosin VIIA): Myo7a<sh1>/Myo7a<sh1>
- Mysm1: Mysm1<tm1a(KOMP)Wtsi>/Mysm1<tm1a(KOMP)Wtsi>
- Nab2: Nab2<tm1b(EUCOMM)Hmgu>/Nab2<tm1b(EUCOMM)Hmgu>
- Napa: Napa<em1(IMPC)Ccpcz>/Napa<+>
- Napb: Napb<tm1b(EUCOMM)Hmgu>/Napb<+>
- Ncald: Ncald<tm1.1(KOMP)Vlcg>/Ncald<tm1.1(KOMP)Vlcg>
- Ncf1: Ncf1<em1(IMPC)Mbp>/Ncf1<em1(IMPC)Mbp>
- Ncoa2: Ncoa2<em1(IMPC)Mbp>/Ncoa2<+>
- Ndufv3 (NADH:ubiquinone oxidoreductase core subunit V3): Ndufv3<em1(IMPC)Bay>/Ndufv3<em1(IMPC)Bay>
- Nedd4: Nedd4<tm2b(EUCOMM)Hmgu>/Nedd4<+>
- Negr1: Negr1<tm1b(KOMP)Wtsi>/Negr1<tm1b(KOMP)Wtsi>
- Neil2: Neil2<em1(IMPC)J>/Neil2<em1(IMPC)J>
- Neurod2 (neurogenic differentiation 2): Neurod2<em1(IMPC)Hmgu>/Neurod2<em1(IMPC)Hmgu>
- Nexmif: Nexmif<tm1(KOMP)Wtsi>/Y PMID:31704787
- Nfe2l2 (nuclear factor, erythroid derived 2, like 2): Nfe2l2<tm1Mym>/Nfe2l2<tm1Mym> PMID:17602956
- Nfkbid: Nfkbid<tm1a(EUCOMM)Wtsi>/Nfkbid<+>
- Ngfr: Ngfr<tm1b(EUCOMM)Wtsi>/Ngfr<tm1b(EUCOMM)Wtsi>
- Nisch: Nisch<tm1b(EUCOMM)Hmgu>/Nisch<tm1b(EUCOMM)Hmgu>
- Nlk: Nlk<Gt(RRJ297)Byg>/Nlk<Gt(XN619)Byg> PMID:23719801
- Nod2: Nod2<em1(IMPC)Mbp>/Nod2<em1(IMPC)Mbp>
- Noxa1 (NADPH oxidase activator 1): Noxa1<em1(IMPC)Ccpcz>/Noxa1<em1(IMPC)Ccpcz>
- Npas4: Npas4<tm1Ooe>/Npas4<tm1Ooe> PMID:19001414
- Nptn: Nptn<tm1b(EUCOMM)Hmgu>/Nptn<tm1b(EUCOMM)Hmgu>
- Nrros: Nrros<em1(IMPC)H>/Nrros<em1(IMPC)H>
- Nrsn1: Nrsn1<tm1.1(KOMP)Vlcg>/Nrsn1<tm1.1(KOMP)Vlcg>
- Nsun5: Nsun5<tm2b(EUCOMM)Wtsi>/Nsun5<tm2b(EUCOMM)Wtsi>
- Ntaq1: Ntaq1<Gt(IST14542A4)Tigm>/Ntaq1<Gt(IST14542A4)Tigm> PMID:23159736
- Nucb1: Nucb1<em1(IMPC)Mbp>/Nucb1<em1(IMPC)Mbp>
- Nup54: Nup54<em1(IMPC)Bay>/Nup54<+>
- nur30: nur30/nur30 PMID:12955145
- nur31: nur31/nur31 PMID:12955145
- nv: nv/nv
- Ophn1: Ophn1<tm1Bill>/Y PMID:17728457
- Pacs2: Pacs2<tm1a(EUCOMM)Hmgu>/Pacs2<tm1a(EUCOMM)Hmgu>
- Panx1: Panx1<tm1b(KOMP)Wtsi>/Panx1<tm1b(KOMP)Wtsi>
- Pcdh18: Pcdh18<tm1.1(KOMP)Vlcg>/Pcdh18<tm1.1(KOMP)Vlcg>
- Pcdh20: Pcdh20<em1(IMPC)H>/Pcdh20<em1(IMPC)H>
- Pdlim4: Pdlim4<em1(IMPC)Ics>/Pdlim4<em1(IMPC)Ics>
- Pedm25: Pedm25/Pedm25
- Pepd: Pepd<tm1b(KOMP)Wtsi>/Pepd<tm1b(KOMP)Wtsi>
- Plin4: Plin4<tm1.1(KOMP)Wtsi>/Plin4<tm1.1(KOMP)Wtsi>
- Pogz: Pogz<em1Tnkw>/Pogz<+> PMID:32103003
- Polr1e: Polr1e<tm1a(KOMP)Wtsi>/Polr1e<+>
- Pomc: Pomc<tm1Low>/Pomc<tm1Low> PMID:17467916
- Ppfia4: Ppfia4<em1(IMPC)Bay>/Ppfia4<em1(IMPC)Bay>
- Ppp1r1b: Ppp1r1b<tm4Pggd>/Ppp1r1b<tm4Pggd> PMID:18496528
- Ppp2r5d: Ppp2r5d<tm1Vjan>/Ppp2r5d<tm1Vjan> PMID:21482799
- Ppp5c: Ppp5c<tm1a(EUCOMM)Wtsi>/Ppp5c<tm1a(EUCOMM)Wtsi>
- Prf1 (perforin 1 (pore forming protein)): Prf1<tm1Sdz>/Prf1<tm1Sdz> PMID:9736651
- Prnp: Prnp<tm2Lnq>/Prnp<tm2Lnq> PMID:19709627
- Prpf6 (pre-mRNA splicing factor 6): Prpf6<tm1.1(KOMP)Vlcg>/Prpf6<+>
- Prr15l: Prr15l<tm1.1(KOMP)Vlcg>/Prr15l<tm1.1(KOMP)Vlcg>
- Psap (prosaposin): Psap<tm1Ggb>/Psap<tm1Ggb> PMID:17353235
- Pten: Pten<tm1Rps>/Pten<+> PMID:25561290
- Pth2r: Pth2r<tm1.1Tbu>/Pth2r<tm1.1Tbu> PMID:28890271
- Ptms: Ptms<tm1.1(KOMP)Wtsi>/Ptms<+>
- Ptp4a3: Ptp4a3<em1(IMPC)Mbp>/Ptp4a3<em1(IMPC)Mbp>
- Rab11fip3 (RAB11 family interacting protein 3 (class II)): Rab11fip3<em1(IMPC)J>/Rab11fip3<em1(IMPC)J>
- Rab11fip4 (RAB11 family interacting protein 4 (class II)): Rab11fip4<em1(IMPC)J>/Rab11fip4<em1(IMPC)J>
- Rab6b (RAB6B, member RAS oncogene family): Rab6b<Gt(OST68543)Lex>/Rab6b<Gt(OST68543)Lex>; Rab6b<em1(IMPC)J>/Rab6b<em1(IMPC)J>
- Rap2b (RAP2B, member of RAS oncogene family): Rap2b<tm1.1(KOMP)Vlcg>/Rap2b<tm1.1(KOMP)Vlcg>
- Rars2: Rars2<tm1a(EUCOMM)Wtsi>/Rars2<+>
- Rasa1: Rasa1<tm1b(EUCOMM)Hmgu>/Rasa1<+>
- Rasgef1b: Rasgef1b<em1(IMPC)J>/Rasgef1b<em1(IMPC)J>
- Rer1: Rer1<tm1.1(KOMP)Vlcg>/Rer1<+>
- Rgp1: Rgp1<tm1.1(KOMP)Vlcg>/Rgp1<+>
- Rhobtb1 (Rho-related BTB domain containing 1): Rhobtb1<em2(IMPC)Ccpcz>/Rhobtb1<em2(IMPC)Ccpcz>
- Rnase10: Rnase10<tm1a(EUCOMM)Hmgu>/Rnase10<tm1a(EUCOMM)Hmgu>
- Rnf10: Rnf10<tm1b(KOMP)Wtsi>/Rnf10<tm1b(KOMP)Wtsi>
- Rnf148: Rnf148<em1(IMPC)Ccpcz>/Rnf148<em1(IMPC)Ccpcz>
- Rnf20: Rnf20<tm1.1(KOMP)Vlcg>/Rnf20<+>
- Robo1: Robo1<em1(IMPC)Mbp>/Robo1<+>
- Rps23rg1: Rps23rg1<em1Ywuz>/Rps23rg1<em1Ywuz> PMID:30292394
- Rsad2: Rsad2<em1(IMPC)H>/Rsad2<em1(IMPC)H>
- Rsph9 (radial spoke head 9 homolog (Chlamydomonas)): Rsph9<tm1.1(KOMP)Vlcg>/Rsph9<+>
- Rtl4 (retrotransposon Gag like 4): Rtl4<tm1.1Fuis>/Rtl4<tm1.1Fuis> PMID:26402067
- Runx3: Runx3<tm3.1Yg>/Runx3<tm3.1Yg> PMID:19233693
- Rxfp2: Rxfp2<tm1a(EUCOMM)Wtsi>/Rxfp2<tm1a(EUCOMM)Wtsi>
- Sack1h: Fam83h<em1(IMPC)Ccpcz>/Fam83h<em1(IMPC)Ccpcz>
- Sacm1l: Sacm1l<tm1b(KOMP)Wtsi>/Sacm1l<+>
- Sart1 (squamous cell carcinoma antigen recognized by T cells 1): Sart1<tm1.1(KOMP)Vlcg>/Sart1<+>
- Sbf1 (SET binding factor 1): Sbf1<em1(IMPC)Mbp>/Sbf1<em1(IMPC)Mbp>
- Sbspon: Sbspon<em1(IMPC)Ccpcz>/Sbspon<em1(IMPC)Ccpcz>
- Scamp5: Scamp5<tm1.1(KOMP)Vlcg>/Scamp5<+>
- Scarb2: Scarb2<tm1Psa>/Scarb2<tm1Psa> PMID:25316793
- Scg5: Scg5<em1(IMPC)Mbp>/Scg5<em1(IMPC)Mbp>
- Scn8a: Scn8a<Clth>/Scn8a<Clth> PMID:19737145; Scn8a<Clth>/Scn8a<+> PMID:19737145; Scn8a<em1Mm>/Scn8a<+> PMID:24288358
- Scyl2: Scyl2<tm1.2Spel>/Scyl2<tm1.2Spel> PMID:26203146
- Sdha: Sdha<tm2b(KOMP)Wtsi>/Sdha<+>
- Senp3: Senp3<tm1(NCOM)Cmhd>/Senp3<+>
- Sez6l: Sez6l<tm1b(EUCOMM)Hmgu>/Sez6l<tm1b(EUCOMM)Hmgu>
- Sf3b3: Sf3b3<em1(IMPC)J>/Sf3b3<+>
- Sgce (sarcoglycan, epsilon): Sgce<Gt(148G1)Cmhd>/Sgce<+> PMID:27890709
- Sgo1: Sgo1<tm1a(EUCOMM)Wtsi>/Sgo1<+>
- Shank2: Shank2<em2(IMPC)Rbrc>/Shank2<em2(IMPC)Rbrc>
- Shank3: Shank3<tm2.2Yhj>/Shank3<tm2.2Yhj> PMID:27161151
- Shisa4: Shisa4<tm1b(KOMP)Wtsi>/Shisa4<tm1b(KOMP)Wtsi>
- Sipa1l1: Sipa1l1<tm1.1(KOMP)Vlcg>/Sipa1l1<tm1.1(KOMP)Vlcg>
- Slc22a3: Slc22a3<em1(IMPC)Mbp>/Slc22a3<em1(IMPC)Mbp>
- Slc25a18: Slc25a18<em1(IMPC)Mbp>/Slc25a18<em1(IMPC)Mbp>
- Slc26a10 (solute carrier family 26, member 10): Slc26a10<em1(IMPC)J>/Slc26a10<em1(IMPC)J>
- Slc26a4: Slc26a4<tm1.1Dontu>/Slc26a4<tm1.1Dontu> PMID:21811566
- Slc30a4: Slc30a4<lm>/Slc30a4<lm> PMID:6512240
- Slc35f6: Slc35f6<tm1a(EUCOMM)Wtsi>/Slc35f6<tm1a(EUCOMM)Wtsi>
- Slc35h1: Slc35c2<tm1.1(KOMP)Vlcg>/Slc35c2<tm1.1(KOMP)Vlcg>
- Slc6a3 (solute carrier family 6 (neurotransmitter transporter, dopamine), member 3): Slc6a3<tm2(tTA)Xz>/Slc6a3<tm3(tetO)Xz> PMID:16950153; Slc6a3<tm1Rbl>/Slc6a3<tm1Rbl> PMID:24332984
- Slc9a9: Slc9a9<tm2d(KOMP)Wtsi>/Slc9a9<tm2d(KOMP)Wtsi> PMID:29362376
- Slitrk6: Slitrk6<tm1.1Jaru>/Slitrk6<tm1.1Jaru> PMID:21298075
- Smg9: Smg9<em1(IMPC)J>/Smg9<+>
- Smyd4: Smyd4<tm1a(EUCOMM)Wtsi>/Smyd4<tm1a(EUCOMM)Wtsi>
- Smyd5: Smyd5<tm1a(EUCOMM)Wtsi>/Smyd5<tm1a(EUCOMM)Wtsi>
- Snip1: Snip1<tm1a(EUCOMM)Wtsi>/Snip1<+>
- Socs7: Socs7<tm1a(EUCOMM)Wtsi>/Socs7<tm1a(EUCOMM)Wtsi>
- Sox14: Sox14<em1(IMPC)Ccpcz>/Sox14<em1(IMPC)Ccpcz>
- Sox18: Sox18<tm1.1(KOMP)Vlcg>/Sox18<tm1.1(KOMP)Vlcg>
- Spata13: Spata13<em1(IMPC)H>/Spata13<em1(IMPC)H> PMID:31020388
- Spn: Spn<em1(IMPC)Ics>/Spn<em1(IMPC)Ics>
- Spns2: Spns2<tm1a(KOMP)Wtsi>/Spns2<tm1a(KOMP)Wtsi>
- Spryd3: Spryd3<tm1a(EUCOMM)Hmgu>/Spryd3<tm1a(EUCOMM)Hmgu>
- Sqstm1: Sqstm1<tm1a(KOMP)Wtsi>/Sqstm1<tm1a(KOMP)Wtsi>
- Src: Src<tm2a(EUCOMM)Wtsi>/Src<+>
- Srp72: Srp72<em1(IMPC)Bay>/Srp72<+>
- Sstr2: Sstr2<tm1Pce>/Sstr2<tm1Pce> PMID:12752788
- Ssu2: Ssu2<em1(IMPC)Ccpcz>/Ssu2<em1(IMPC)Ccpcz>
- Strbp: Strbp<em1(IMPC)Hmgu>/Strbp<em1(IMPC)Hmgu>
- Strn3: Strn3<tm1b(KOMP)Wtsi>/Strn3<+>
- Strn4: Strn4<tm1b(EUCOMM)Hmgu>/Strn4<+>
- Stx16: Stx16<tm1b(KOMP)Wtsi>/Stx16<tm1b(KOMP)Wtsi>
- Stxbp5l: Stxbp5l<tm1.1(KOMP)Vlcg>/Stxbp5l<tm1.1(KOMP)Vlcg>
- Sympk: Sympk<tm1a(EUCOMM)Wtsi>/Sympk<+>
- Syncrip: Syncrip<tm1b(EUCOMM)Hmgu>/Syncrip<+>
- Syt7: Syt7<em2(IMPC)H>/Syt7<em2(IMPC)H>
- Tanc2: Tanc2<em1(IMPC)Hmgu>/Tanc2<em1(IMPC)Hmgu>
- Tbc1d30: Tbc1d30<em1(IMPC)J>/Tbc1d30<em1(IMPC)J>
- Tgds: Tgds<em1(IMPC)Mbp>/Tgds<+>
- Tmem151b (transmembrane protein 151B): Tmem151b<tm1b(KOMP)Wtsi>/Tmem151b<tm1b(KOMP)Wtsi>
- Tmem184b: Tmem184b<tm1.1(KOMP)Vlcg>/Tmem184b<tm1.1(KOMP)Vlcg>
- Tmie: Tmie<sr>/Tmie<sr> PMID:17219777; Tmie<sr-J>/Tmie<sr-J> PMID:12140191; Tmie<em1(IMPC)J>/Tmie<em1(IMPC)J>
- Tmod2: Tmod2<tm1b(KOMP)Wtsi>/Tmod2<tm1b(KOMP)Wtsi>
- Tmsb4x: Tmsb4x<em1(IMPC)Mbp>/Tmsb4x<em1(IMPC)Mbp>
- Tomt: Tomt<em1(IMPC)Tcp>/Tomt<em1(IMPC)Tcp>
- Tppp: Tppp<tm1.1(KOMP)Vlcg>/Tppp<tm1.1(KOMP)Vlcg>
- Trak2: Trak2<em1(IMPC)Mbp>/Trak2<em1(IMPC)Mbp>
- Trib2: Trib2<Tg(Thy1-Trh/APP*)2.1Ingm>/Trib2<Tg(Thy1-Trh/APP*)2.1Ingm> PMID:21900558
- Trmo (tRNA methyltransferase O): Trmo<tm1a(EUCOMM)Wtsi>/Trmo<tm1a(EUCOMM)Wtsi>
- Trmt44: Trmt44<em1(IMPC)Bay>/Trmt44<em1(IMPC)Bay>
- Trpc2: Trpc2<tm1Mom>/Trpc2<tm1Mom> PMID:31653840
- Trpv1: Trpv1<tm1Jul>/Trpv1<tm1Jul> PMID:17251423
- Tspan13: Tspan13<em1(IMPC)Kmpc>/Tspan13<em1(IMPC)Kmpc>
- Ttbk1: Ttbk1<em1(IMPC)J>/Ttbk1<em1(IMPC)J>
- Tube1: Tube1<em1(IMPC)Hmgu>/Tube1<+>
- Tyrp1: Tyrp1<b-1FCHLc>/Tyrp1<b-1FCHLc>
- Ube2b: Ube2b<tm1a(EUCOMM)Wtsi>/Ube2b<+>
- Ube3b: Ube3b<tm1a(EUCOMM)Hmgu>/Ube3b<tm1a(EUCOMM)Hmgu> PMID:30808755
- Uqcrc1: Uqcrc1<tm1Zzuo>/Uqcrc1<+> PMID:30666338
- Usp42: Usp42<tm2a(EUCOMM)Wtsi>/Usp42<tm2a(EUCOMM)Wtsi>; Usp42<tm2a(EUCOMM)Wtsi>/Usp42<tm2a(EUCOMM)Wtsi> PMID:24652767
- Vat1l: Vat1l<tm1a(EUCOMM)Hmgu>/Vat1l<tm1a(EUCOMM)Hmgu>
- Vcf1: Vcf1<tm2a(EUCOMM)Wtsi>/Vcf1<tm2a(EUCOMM)Wtsi>
- Vldlr: Vldlr<em1(IMPC)Mbp>/Vldlr<em1(IMPC)Mbp>
- Vps13c: Vps13c<tm1b(EUCOMM)Hmgu>/Vps13c<tm1b(EUCOMM)Hmgu>
- Vrk1: Vrk1<em1(IMPC)Mbp>/Vrk1<+>
- Vti1a (vesicle transport through interaction with t-SNAREs 1A): Vti1a<tm1.1(KOMP)Vlcg>/Vti1a<tm1.1(KOMP)Vlcg>
- Wasf2: Wasf2<em1(IMPC)Rbrc>/Wasf2<+>
- Wbp2: Wbp2<tm2a(EUCOMM)Wtsi>/Wbp2<tm2a(EUCOMM)Wtsi>
- Wdr4: Wdr4<em1Bcgen>/Wdr4<em1Bcgen> PMID:39255038
- Wdr47: Wdr47<tm1a(EUCOMM)Wtsi>/Wdr47<tm1a(EUCOMM)Wtsi>
- Wrnip1: Wrnip1<tm1a(EUCOMM)Wtsi>/Wrnip1<tm1a(EUCOMM)Wtsi>
- Xylt1: Xylt1<em1(IMPC)J>/Xylt1<+>
- Ywhab: Ywhab<tm1b(EUCOMM)Hmgu>/Ywhab<tm1b(EUCOMM)Hmgu>
- Zbtb32: Zbtb32<tm1b(KOMP)Mbp>/Zbtb32<tm1b(KOMP)Mbp>
- Zbtb43: Zbtb43<tm1b(KOMP)Mbp>/Zbtb43<tm1b(KOMP)Mbp>
- Zbtb5: Zbtb5<tm2b(EUCOMM)Hmgu>/Zbtb5<tm2b(EUCOMM)Hmgu>
- Zcrb1: Zcrb1<em1(IMPC)Ccpcz>/Zcrb1<+>
- Zfhx2: Zfhx2<em1(IMPC)Rbrc>/Zfhx2<em1(IMPC)Rbrc>
- Zfp184 (zinc finger protein 184 (Kruppel-like)): Zfp184<tm1a(KOMP)Wtsi>/Zfp184<tm1a(KOMP)Wtsi>
- Zfp281: Zfp281<em1(IMPC)Mbp>/Zfp281<+>
- Zfp512: Zfp512<em1(IMPC)J>/Zfp512<em1(IMPC)J>
- Zfp60: Zfp60<tm1b(KOMP)Mbp>/Zfp60<tm1b(KOMP)Mbp>
- Zfyve19: Zfyve19<em1(IMPC)J>/Zfyve19<em1(IMPC)J>
- Zfyve27: Zfyve27<tm1Kei>/Zfyve27<tm1Kei> PMID:33172474
- Zhx3: Zhx3<tm1.1(KOMP)Vlcg>/Zhx3<tm1.1(KOMP)Vlcg>
- Zpld1: Zpld1<em1(IMPC)J>/Zpld1<em1(IMPC)J>
- Zranb2: Zranb2<tm1a(EUCOMM)Wtsi>/Zranb2<+>
